GO term: protein repair
Species: Candida albicans SC5314
Database: Gene Ontology annotations
Description: The process of restoring a protein to its original state after damage by such things as oxidation or spontaneous decomposition of residues.
Identifier: GO:0030091
Parent terms: is a protein metabolic process
Aspect: biological process
Evidence codes: IEA electronic annotation

Genes annotated directly (1):
- CAALFM_C101040WA (peptide-methionine (R)-S-oxide reductase): acts upstream of or within, IEA
